Organism: Homo sapiens
Source: miEAA, GO Annotations indirect mature

microRNAs (93):
hsa-miR-30b-3p, hsa-miR-450a-1-3p, hsa-miR-3652, hsa-miR-887-5p, hsa-miR-3922-5p, hsa-miR-512-3p, hsa-miR-1193, hsa-miR-6814-5p, hsa-miR-302b-3p, hsa-miR-3122, hsa-miR-4435, hsa-miR-520d-3p, hsa-miR-383-3p, hsa-miR-1303, hsa-miR-1273h-5p, hsa-miR-30c-2-3p, hsa-miR-6780a-5p, hsa-miR-6811-5p, hsa-miR-6511b-5p, hsa-miR-520a-3p, hsa-miR-149-5p, hsa-miR-4755-3p, hsa-miR-6779-5p, hsa-miR-562, hsa-miR-124-3p,
hsa-miR-520e-3p, hsa-miR-6858-3p, hsa-miR-548s, hsa-miR-3913-5p, hsa-miR-2392, hsa-miR-6848-3p, hsa-miR-30c-1-3p, hsa-miR-4716-5p, hsa-miR-3934-5p, hsa-miR-302a-3p, hsa-miR-627-5p, hsa-miR-5571-5p, hsa-miR-5698, hsa-miR-520c-3p, hsa-miR-520b-3p, hsa-miR-143-5p, hsa-miR-150-5p, hsa-miR-4722-3p, hsa-miR-937-5p, hsa-miR-5589-5p, hsa-miR-561-5p, hsa-miR-3187-3p, hsa-miR-5697, hsa-miR-6843-3p, hsa-miR-4279,
hsa-miR-4676-5p, hsa-miR-8081, hsa-miR-3689a-3p, hsa-miR-3135b, hsa-miR-302d-3p, hsa-miR-6744-3p, hsa-miR-6513-5p, hsa-miR-216b-5p, hsa-miR-216a-5p, hsa-miR-4662a-5p, hsa-miR-504-3p, hsa-miR-6793-3p, hsa-miR-6736-3p, hsa-miR-192-5p, hsa-miR-302c-3p, hsa-miR-4430, hsa-miR-1976, hsa-miR-6747-3p, hsa-miR-302e, hsa-miR-3145-5p, hsa-miR-6778-3p, hsa-miR-372-3p, hsa-miR-6727-3p, hsa-miR-296-3p, hsa-miR-373-3p,
hsa-miR-1304-3p, hsa-miR-4757-5p, hsa-miR-588, hsa-miR-6787-3p, hsa-miR-3665, hsa-miR-657, hsa-miR-498-5p, hsa-miR-122-5p, hsa-miR-197-3p, hsa-miR-6499-3p, hsa-miR-6878-3p, hsa-miR-6832-5p, hsa-miR-4731-5p, hsa-miR-575, hsa-miR-3689b-3p, hsa-miR-193b-5p, hsa-miR-3689c, hsa-miR-6788-5p

microRNA set: peptide-methionine (R)-S-oxide reductase activity (GO:0033743)
